CSNK1G3
Homo sapiens, Harmonizome dataset KEA Substrates of Kinases

casein kinase 1, gamma 3. This gene encodes a member of a family of serine/threonine protein kinases that phosphorylate caseins and other acidic proteins. A related protein in the African clawed frog participates in the transmission of Wnt/beta-catenin signaling. Alternatively spliced transcript variants encoding multiple isoforms have been observed for this gene. [provided by RefSeq, Jul 2012] (NCBI Entrez Gene Database, 1456)

Link: http://www.ncbi.nlm.nih.gov/gene/1456
Set type: kinase
Association: substrate-kinase associations from low-throughput or high-throughput phosphoproteomics data
Measurement: association by data aggregation

Genes (10):
APC BID CDK5 CSNK1E CTNNB1 NFATC3 PSEN2 SLC18A2 TP53 YWHAQ
